Disease: autosomal recessive intellectual developmental disorder 77
Species: Mus musculus
Database: Alliance of Genome Resources disease annotations
Description: An autosomal recessive intellectual developmental disorder that is characterized by global developmental delay with variably impaired cognitive development apparent from infancy and that has material basis in homozygous mutation in the CEP104 gene on chromosome 1p36.
Identifier: DOID:0081236
Synonyms: MRT77
Parent terms: is a autosomal recessive intellectual developmental disorder
Evidence codes: IEA electronic annotation

Associated genes (1):
- Cep104 (centrosomal protein 104): implicated via orthology, IEA based on CEP104 (Hsa)
